RAB37
Homo sapiens, miEAA, NPInter mature

microRNAs (4):
hsa-miR-33a-3p, hsa-miR-224-3p, hsa-miR-33b-3p, hsa-miR-1291
